Organism: Mus musculus
Source: miEAA, TransmiR Transcription factors precursor

microRNAs (1):
mmu-mir-9-2

microRNA set: Neurog1
